phosphatidic acid biosynthetic process (GO:0006654)
Homo sapiens, miEAA, GO Annotations indirect mature

microRNAs (610):
hsa-miR-302d-3p, hsa-miR-3619-5p, hsa-miR-6778-5p, hsa-miR-194-3p, hsa-miR-548f-3p, hsa-miR-186-5p, hsa-miR-455-3p, hsa-miR-508-5p, hsa-miR-6783-5p, hsa-miR-130b-3p, hsa-miR-5001-3p, hsa-miR-1260b, hsa-miR-4537, hsa-miR-520c-3p, hsa-miR-544b, hsa-miR-520e-3p, hsa-miR-3689b-3p, hsa-miR-20b-5p, hsa-miR-6086, hsa-miR-6791-5p, hsa-miR-4486, hsa-miR-892c-5p, hsa-miR-759, hsa-miR-4530, hsa-miR-6501-5p,
hsa-miR-4768-3p, hsa-miR-4757-5p, hsa-miR-3149, hsa-miR-6507-5p, hsa-miR-6797-5p, hsa-miR-190a-3p, hsa-miR-6809-3p, hsa-miR-18a-3p, hsa-miR-4316, hsa-miR-6734-3p, hsa-miR-548f-5p, hsa-miR-7-5p, hsa-miR-142-5p, hsa-let-7e-5p, hsa-miR-100-5p, hsa-miR-3151-5p, hsa-miR-1247-3p, hsa-miR-548au-5p, hsa-miR-1267, hsa-miR-548l, hsa-miR-1343-3p, hsa-miR-6873-3p, hsa-miR-548s, hsa-miR-4458, hsa-miR-4505,
hsa-miR-548x-5p, hsa-miR-1910-5p, hsa-miR-6511a-5p, hsa-miR-15b-5p, hsa-miR-5589-5p, hsa-miR-4709-5p, hsa-miR-7-1-3p, hsa-miR-365a-5p, hsa-miR-6827-3p, hsa-miR-331-5p, hsa-miR-5590-3p, hsa-miR-3664-3p, hsa-miR-203b-3p, hsa-let-7a-2-3p, hsa-miR-6744-3p, hsa-miR-6515-5p, hsa-miR-570-3p, hsa-miR-6835-3p, hsa-miR-30d-3p, hsa-miR-26a-5p, hsa-miR-377-5p, hsa-miR-548c-5p, hsa-miR-98-5p, hsa-miR-3196, hsa-miR-6512-3p,
hsa-miR-4789-3p, hsa-miR-548n, hsa-miR-30e-5p, hsa-miR-4309, hsa-let-7e-3p, hsa-miR-515-3p, hsa-miR-6130, hsa-miR-6089, hsa-miR-297, hsa-miR-6894-5p, hsa-let-7g-3p, hsa-miR-3927-3p, hsa-miR-4727-5p, hsa-miR-559, hsa-miR-6721-5p, hsa-miR-6805-3p, hsa-miR-6833-5p, hsa-miR-4319, hsa-miR-1289, hsa-miR-551b-5p, hsa-miR-1233-5p, hsa-miR-1224-3p, hsa-miR-124-3p, hsa-miR-20a-3p, hsa-miR-6513-3p,
hsa-miR-6852-5p, hsa-miR-378a-5p, hsa-miR-4753-3p, hsa-miR-1260a, hsa-miR-335-5p, hsa-miR-193a-3p, hsa-miR-4732-5p, hsa-miR-433-5p, hsa-miR-7107-5p, hsa-miR-548ab, hsa-miR-4279, hsa-miR-1306-5p, hsa-miR-670-5p, hsa-miR-6500-3p, hsa-miR-197-3p, hsa-miR-19a-3p, hsa-miR-1207-3p, hsa-miR-4292, hsa-miR-5787, hsa-miR-939-5p, hsa-miR-7977, hsa-miR-4519, hsa-miR-887-3p, hsa-miR-4744, hsa-miR-4252,
hsa-miR-548bb-5p, hsa-miR-4467, hsa-miR-4763-5p, hsa-miR-4446-5p, hsa-miR-762, hsa-miR-520b-3p, hsa-miR-4430, hsa-miR-4257, hsa-miR-548ar-5p, hsa-miR-127-5p, hsa-miR-4272, hsa-miR-4731-5p, hsa-miR-485-5p, hsa-miR-7151-3p, hsa-miR-4539, hsa-miR-4701-5p, hsa-miR-600, hsa-miR-3689c, hsa-miR-3194-3p, hsa-miR-130b-5p, hsa-miR-567, hsa-miR-6876-3p, hsa-miR-3937, hsa-miR-504-3p, hsa-miR-3190-5p,
hsa-miR-5691, hsa-miR-548ae-3p, hsa-miR-4710, hsa-miR-125b-2-3p, hsa-miR-21-3p, hsa-miR-4678, hsa-miR-6127, hsa-miR-548aj-5p, hsa-miR-93-3p, hsa-miR-3666, hsa-miR-4797-5p, hsa-miR-548aj-3p, hsa-miR-7113-3p, hsa-miR-20a-5p, hsa-miR-122-5p, hsa-miR-6071, hsa-miR-181b-5p, hsa-miR-302e, hsa-miR-548ay-5p, hsa-miR-1322, hsa-miR-130a-3p, hsa-miR-4735-5p, hsa-miR-16-5p, hsa-miR-30b-3p, hsa-miR-433-3p,
hsa-miR-542-3p, hsa-miR-877-3p, hsa-miR-4457, hsa-miR-4783-3p, hsa-miR-4488, hsa-miR-5680, hsa-miR-4794, hsa-miR-4510, hsa-miR-4262, hsa-miR-766-3p, hsa-miR-548y, hsa-miR-373-3p, hsa-miR-4756-3p, hsa-miR-6792-5p, hsa-miR-654-5p, hsa-miR-4632-3p, hsa-miR-6792-3p, hsa-miR-4661-5p, hsa-miR-627-3p, hsa-miR-6840-3p, hsa-miR-4455, hsa-miR-8072, hsa-miR-6873-5p, hsa-miR-3935, hsa-miR-4533,
hsa-miR-216a-3p, hsa-miR-519d-3p, hsa-miR-4684-5p, hsa-miR-642b-3p, hsa-miR-8485, hsa-miR-183-5p, hsa-let-7f-5p, hsa-miR-744-5p, hsa-miR-877-5p, hsa-miR-4301, hsa-miR-548j-3p, hsa-miR-5010-3p, hsa-miR-4295, hsa-miR-4779, hsa-miR-3180, hsa-miR-3652, hsa-miR-665, hsa-miR-4294, hsa-miR-4423-5p, hsa-miR-8057, hsa-miR-6501-3p, hsa-miR-4500, hsa-miR-3689a-3p, hsa-miR-8079, hsa-miR-8062,
hsa-miR-192-5p, hsa-miR-6727-3p, hsa-miR-4492, hsa-miR-3925-3p, hsa-miR-4691-5p, hsa-miR-6804-5p, hsa-miR-7974, hsa-miR-6889-5p, hsa-miR-182-5p, hsa-miR-3190-3p, hsa-miR-3121-3p, hsa-miR-4447, hsa-miR-6794-3p, hsa-miR-23a-5p, hsa-miR-512-5p, hsa-miR-638, hsa-miR-345-3p, hsa-miR-520a-3p, hsa-miR-1200, hsa-miR-1910-3p, hsa-miR-548j-5p, hsa-miR-4739, hsa-miR-1343-5p, hsa-let-7g-5p, hsa-miR-3919,
hsa-miR-2113, hsa-miR-1277-5p, hsa-miR-8052, hsa-miR-5004-5p, hsa-miR-4258, hsa-miR-661, hsa-miR-4793-3p, hsa-miR-3161, hsa-miR-27b-3p, hsa-miR-6884-5p, hsa-miR-4451, hsa-miR-1295b-3p, hsa-miR-125a-5p, hsa-miR-1827, hsa-miR-466, hsa-miR-3612, hsa-miR-3198, hsa-miR-5008-5p, hsa-miR-1297, hsa-miR-548ae-5p, hsa-miR-6846-5p, hsa-miR-650, hsa-miR-423-5p, hsa-miR-6831-5p, hsa-miR-6750-3p,
hsa-miR-541-3p, hsa-miR-6872-5p, hsa-miR-6515-3p, hsa-miR-6754-3p, hsa-miR-4740-3p, hsa-miR-577, hsa-miR-302b-3p, hsa-miR-7515, hsa-miR-6780a-5p, hsa-miR-4480, hsa-miR-4284, hsa-miR-590-3p, hsa-miR-5197-5p, hsa-miR-513a-5p, hsa-miR-372-3p, hsa-miR-21-5p, hsa-miR-7162-3p, hsa-miR-548ak, hsa-miR-4639-3p, hsa-miR-5692a, hsa-miR-3667-3p, hsa-miR-744-3p, hsa-miR-6848-5p, hsa-miR-4711-5p, hsa-miR-6832-5p,
hsa-miR-548o-5p, hsa-miR-4478, hsa-miR-4769-3p, hsa-miR-510-5p, hsa-miR-4433a-3p, hsa-miR-454-3p, hsa-miR-4707-3p, hsa-miR-3692-5p, hsa-miR-2278, hsa-miR-4703-5p, hsa-miR-4728-5p, hsa-miR-3176, hsa-miR-4697-5p, hsa-miR-548ad-5p, hsa-miR-30b-5p, hsa-miR-6849-3p, hsa-miR-548az-3p, hsa-miR-4282, hsa-miR-6129, hsa-miR-1909-5p, hsa-miR-203a-3p, hsa-miR-5690, hsa-miR-6516-5p, hsa-miR-626, hsa-miR-3929,
hsa-miR-4747-5p, hsa-miR-4324, hsa-miR-4687-5p, hsa-miR-19b-3p, hsa-miR-520a-5p, hsa-miR-4524b-3p, hsa-miR-4676-5p, hsa-miR-764, hsa-miR-544a, hsa-miR-1226-3p, hsa-miR-6760-5p, hsa-miR-889-3p, hsa-miR-548aw, hsa-miR-6875-3p, hsa-miR-122b-3p, hsa-miR-141-5p, hsa-miR-495-3p, hsa-miR-619-5p, hsa-miR-1228-3p, hsa-miR-4713-3p, hsa-miR-3116, hsa-miR-6880-5p, hsa-miR-101-3p, hsa-miR-6499-3p, hsa-miR-181d-5p,
hsa-miR-3960, hsa-miR-30c-5p, hsa-miR-3665, hsa-miR-3529-5p, hsa-miR-186-3p, hsa-miR-1249-5p, hsa-miR-331-3p, hsa-miR-4452, hsa-miR-450b-3p, hsa-miR-939-3p, hsa-miR-514b-3p, hsa-miR-4283, hsa-miR-4495, hsa-miR-548am-3p, hsa-miR-4489, hsa-miR-8067, hsa-miR-642a-3p, hsa-miR-1-3p, hsa-miR-26b-5p, hsa-miR-6878-3p, hsa-miR-3924, hsa-miR-3135b, hsa-miR-664a-5p, hsa-miR-484, hsa-miR-519e-3p,
hsa-miR-4643, hsa-let-7c-5p, hsa-miR-4695-3p, hsa-miR-6742-3p, hsa-miR-548ap-5p, hsa-miR-5189-3p, hsa-miR-149-5p, hsa-miR-4524a-3p, hsa-miR-4789-5p, hsa-miR-6817-5p, hsa-miR-3614-5p, hsa-miR-208a-3p, hsa-miR-3908, hsa-miR-6134, hsa-miR-125b-5p, hsa-miR-676-5p, hsa-miR-302b-5p, hsa-miR-199a-5p, hsa-miR-421, hsa-miR-95-5p, hsa-miR-7844-5p, hsa-miR-4472, hsa-miR-23b-5p, hsa-miR-4768-5p, hsa-miR-548ah-3p,
hsa-miR-766-5p, hsa-miR-143-5p, hsa-miR-548w, hsa-miR-6508-5p, hsa-miR-5571-5p, hsa-miR-6838-3p, hsa-miR-6504-3p, hsa-miR-7160-5p, hsa-miR-212-5p, hsa-miR-656-3p, hsa-miR-4756-5p, hsa-miR-548h-5p, hsa-miR-302c-3p, hsa-miR-3202, hsa-miR-3160-3p, hsa-miR-568, hsa-miR-4775, hsa-miR-6882-3p, hsa-miR-3180-3p, hsa-miR-1227-3p, hsa-miR-223-5p, hsa-miR-548as-5p, hsa-miR-30a-5p, hsa-miR-1234-3p, hsa-miR-615-3p,
hsa-miR-548a-3p, hsa-miR-8055, hsa-miR-5196-5p, hsa-miR-483-3p, hsa-miR-129-5p, hsa-miR-4504, hsa-miR-6133, hsa-miR-6833-3p, hsa-miR-4633-3p, hsa-miR-7159-5p, hsa-miR-548ar-3p, hsa-miR-488-3p, hsa-miR-185-3p, hsa-miR-4503, hsa-miR-552-3p, hsa-miR-411-5p, hsa-miR-7854-3p, hsa-miR-548e-3p, hsa-miR-5001-5p, hsa-let-7a-5p, hsa-miR-6765-3p, hsa-miR-205-5p, hsa-miR-6771-3p, hsa-miR-3199, hsa-miR-1273h-5p,
hsa-miR-4308, hsa-miR-106b-5p, hsa-let-7b-5p, hsa-miR-6817-3p, hsa-miR-92a-3p, hsa-miR-518a-5p, hsa-miR-519c-3p, hsa-miR-520d-3p, hsa-miR-1976, hsa-miR-6858-3p, hsa-miR-548d-5p, hsa-miR-6083, hsa-miR-6741-3p, hsa-miR-410-3p, hsa-miR-340-5p, hsa-miR-548b-5p, hsa-miR-6874-5p, hsa-miR-33b-3p, hsa-miR-30a-3p, hsa-miR-3177-5p, hsa-miR-564, hsa-miR-4736, hsa-miR-1245a, hsa-miR-4498, hsa-miR-3940-3p,
hsa-miR-527, hsa-miR-4474-3p, hsa-miR-205-3p, hsa-miR-6077, hsa-miR-2467-3p, hsa-miR-1468-3p, hsa-miR-30d-5p, hsa-miR-4732-3p, hsa-miR-656-5p, hsa-miR-3614-3p, hsa-miR-6890-3p, hsa-miR-1304-3p, hsa-miR-24-3p, hsa-miR-6850-3p, hsa-miR-6506-5p, hsa-miR-4798-3p, hsa-miR-5688, hsa-miR-7106-5p, hsa-miR-4438, hsa-miR-6720-5p, hsa-miR-7108-3p, hsa-miR-412-3p, hsa-miR-6837-3p, hsa-miR-4465, hsa-miR-302d-5p,
hsa-miR-3973, hsa-miR-4267, hsa-miR-5693, hsa-miR-3942-5p, hsa-miR-1304-5p, hsa-miR-6500-5p, hsa-miR-1321, hsa-miR-7110-3p, hsa-miR-520g-3p, hsa-miR-17-5p, hsa-miR-340-3p, hsa-miR-4695-5p, hsa-miR-548g-5p, hsa-miR-499a-5p, hsa-miR-3911, hsa-miR-514a-3p, hsa-miR-150-5p, hsa-miR-188-3p, hsa-miR-525-5p, hsa-miR-6780b-5p, hsa-miR-4271, hsa-miR-4722-3p, hsa-miR-6785-5p, hsa-miR-3156-3p, hsa-miR-218-5p,
hsa-miR-4649-3p, hsa-miR-6779-5p, hsa-let-7d-5p, hsa-miR-1257, hsa-miR-27a-3p, hsa-miR-302a-3p, hsa-miR-3681-3p, hsa-miR-6894-3p, hsa-miR-301a-3p, hsa-miR-208b-3p, hsa-miR-519b-3p, hsa-miR-513b-5p, hsa-miR-548aq-5p, hsa-miR-6799-5p, hsa-miR-520h, hsa-miR-92a-2-5p, hsa-miR-128-3p, hsa-miR-6783-3p, hsa-miR-3922-3p, hsa-miR-4725-3p, hsa-miR-5011-5p, hsa-miR-572, hsa-miR-365b-5p, hsa-let-7i-5p, hsa-miR-106a-3p,
hsa-miR-3934-5p, hsa-miR-6807-5p, hsa-miR-6878-5p, hsa-miR-6816-5p, hsa-miR-1237-5p, hsa-miR-7703, hsa-miR-769-3p, hsa-miR-4328, hsa-miR-7-2-3p, hsa-miR-181a-5p, hsa-miR-6778-3p, hsa-miR-30e-3p, hsa-miR-367-5p, hsa-miR-6738-3p, hsa-miR-505-3p, hsa-miR-3926, hsa-miR-575, hsa-miR-4717-5p, hsa-miR-4650-3p, hsa-miR-7154-3p, hsa-miR-302c-5p, hsa-miR-149-3p, hsa-miR-1305, hsa-miR-4693-3p, hsa-miR-181c-5p,
hsa-miR-548i, hsa-miR-548x-3p, hsa-miR-183-3p, hsa-miR-93-5p, hsa-miR-3133, hsa-miR-6823-5p, hsa-miR-556-5p, hsa-miR-3178, hsa-miR-548am-5p, hsa-miR-922, hsa-miR-4760-3p, hsa-miR-548a-5p, hsa-miR-6749-3p, hsa-miR-7154-5p, hsa-miR-34a-5p, hsa-miR-6883-5p, hsa-miR-4766-3p, hsa-miR-548aq-3p, hsa-miR-532-3p, hsa-miR-6777-5p, hsa-miR-1296-3p, hsa-miR-301b-3p, hsa-miR-3682-5p, hsa-miR-5582-3p, hsa-miR-3163,
hsa-miR-193b-3p, hsa-miR-519a-3p, hsa-miR-155-5p, hsa-miR-4509, hsa-miR-545-5p, hsa-miR-375-3p, hsa-miR-6747-3p, hsa-miR-379-5p, hsa-miR-6813-3p, hsa-miR-4778-3p
